# diencephalon development

Organism: Danio rerio
Source: ZFIN single-gene phenotypes, by affected structure or process
Aspect: biological process

The process whose specific outcome is the progression of the diencephalon over time, from its formation to the mature structure. The diencephalon is the paired caudal parts of the prosencephalon from which the thalamus, hypothalamus, epithalamus and subthalamus are derived; these regions regulate autonomic, visceral and endocrine function, and process information directed to the cerebral cortex.

Genes whose perturbation gives this phenotype (2):
- smo (smoothened, frizzled class receptor): (disrupted) smo<b641/b641> ZDB-PUB-080327-9
- zic2a (zic family member 2 (odd-paired homolog, Drosophila), a): (disrupted) AB + MO1-zic2a + MO2-zic2a ZDB-PUB-080327-9; (disrupted) AB + MO3-zic2a ZDB-PUB-080327-9

Further genes annotated to more specific terms (47):
- kctd12.2 (potassium channel tetramerization domain containing 12, tandem duplicate 2)
- gli2a (GLI family zinc finger 2a)
- axin1 (axin 1)
- gli2b (GLI family zinc finger 2b)
- tbx2b (T-box transcription factor 2b)
- boc (BOC cell adhesion associated, oncogene regulated)
- cars2 (cysteinyl-tRNA synthetase 2, mitochondrial)
- gdf3 (growth differentiation factor 3)
- eya1 (EYA transcriptional coactivator and phosphatase 1)
- med12 (mediator complex subunit 12)
- dyrk1b (dual specificity tyrosine phosphorylation regulated kinase 1B)
- lgr4 (leucine rich repeat containing G protein-coupled receptor 4)
- fgf3 (fibroblast growth factor 3)
- ulk2 (unc-51 like autophagy activating kinase 2)
- setdb2 (SET domain bifurcated histone lysine methyltransferase 2)
- sox2 (SRY-box transcription factor 2)
- rax (retina and anterior neural fold homeobox)
- mib1 (MIB E3 ubiquitin protein ligase 1)
- enpp2 (ectonucleotide pyrophosphatase/phosphodiesterase 2)
- zic1 (zic family member 1 (odd-paired homolog, Drosophila))
- camk2g1 (calcium/calmodulin dependent protein kinase II gamma 1)
- lpar3 (lysophosphatidic acid receptor 3)
- pitx2 (paired-like homeodomain 2)
- sim1a (SIM bHLH transcription factor 1a)
- wnt8b (wingless-type MMTV integration site family, member 8b)
- sox14 (SRY-box transcription factor 14)
- arnt2 (aryl hydrocarbon receptor nuclear translocator 2)
- bsx (brain specific homeobox)
- camk2a (calcium/calmodulin dependent protein kinase II alpha)
- arxa (aristaless related homeobox a)
- gli3 (GLI family zinc finger 3)
- spaw (southpaw)
- sec61a1a (SEC61 translocon subunit alpha 1a)
- daam1a (dishevelled associated activator of morphogenesis 1a)
- gli1 (GLI family zinc finger 1)
- noto (notochord homeobox)
- lef1 (lymphoid enhancer binding factor 1)
- dmrta2 (DMRT like family A2)
- fezf1 (FEZ family zinc finger 1)
- pcdh10b (protocadherin 10b)
- igsf10 (immunoglobulin superfamily, member 10)
- camk2b2 (calcium/calmodulin dependent protein kinase II beta 2)
- dcaf7 (ddb1 and cul4 associated factor 7)
- irx1b (iroquois homeobox 1b)
- rbfox1 (RNA binding fox-1 homolog 1)
- nsfa (N-ethylmaleimide-sensitive factor a)
- fgf8a (fibroblast growth factor 8a)

Identifier: GO:0021536
Parent terms: is a animal gross anatomical part developmental process; part of forebrain development
Child terms with annotated genes: epithalamus development (12); thalamus development (4); hypothalamus development (12); pineal gland development (2); pituitary gland development (9); determination of left/right asymmetry in diencephalon (11); diencephalon morphogenesis (5); cell migration in diencephalon (2)
